# N-phenyl-1H-pyrazole-3-carboxamide TTD 00009559

Organism: Homo sapiens
Source: Enrichr library DSigDB
Set type: genes related to a drug: targets, kinase assay hits, perturbation signatures and literature links
Resource: http://tanlab.ucdenver.edu/DSigDB/DSigDBv1.0/

Genes (11):
- BRCA1 (BRCA1 DNA repair associated)
- CDK2 (cyclin dependent kinase 2)
- NFKB1 (nuclear factor kappa B subunit 1)
- NPC1 (NPC intracellular cholesterol transporter 1)
- NR0B1 (nuclear receptor subfamily 0 group B member 1)
- RAB9A (RAB9A, member RAS oncogene family)
- RELA (RELA proto-oncogene, NF-kB subunit)
- SMN1 (survival of motor neuron 1, telomeric)
- SMN2 (survival of motor neuron 2, centromeric)
- STAT1 (signal transducer and activator of transcription 1)
- TTR (transthyretin)
